Organism: Dictyostelium discoideum
Source: Gene Ontology annotations
Aspect: molecular function
Evidence codes: IBA biological aspect of ancestor; IEA electronic annotation

Genes annotated directly (2):
- DDB_G0267656 (hypothetical protein): enables, IEA; IBA
- serA: enables, IEA

GO term: (S)-2-hydroxyglutarate dehydrogenase activity
Catalysis of the reaction: (S)-2-hydroxyglutarate + acceptor = 2-oxoglutarate + reduced acceptor.
Identifier: GO:0047545
Parent terms: is a oxidoreductase activity, acting on CH-OH group of donors
